tricarboxylic acid cycle (GO:0006099)
Homo sapiens, miEAA, GO Annotations indirect mature

microRNAs (355):
hsa-let-7a-3p, hsa-let-7a-5p, hsa-let-7b-5p, hsa-miR-1-3p, hsa-miR-103a-2-5p, hsa-miR-103a-3p, hsa-miR-106a-5p, hsa-miR-106b-5p, hsa-miR-107, hsa-miR-1179, hsa-miR-1184, hsa-miR-1207-3p, hsa-miR-122-5p, hsa-miR-1224-3p, hsa-miR-1225-5p, hsa-miR-1228-3p, hsa-miR-1229-5p, hsa-miR-1237-5p, hsa-miR-124-3p, hsa-miR-1247-3p, hsa-miR-1250-3p, hsa-miR-1251-3p, hsa-miR-125a-5p, hsa-miR-125b-5p, hsa-miR-1260a,
hsa-miR-1260b, hsa-miR-1266-5p, hsa-miR-1283, hsa-miR-1287-3p, hsa-miR-129-5p, hsa-miR-1292-3p, hsa-miR-1293, hsa-miR-1295b-5p, hsa-miR-1301-3p, hsa-miR-1303, hsa-miR-1305, hsa-miR-130a-5p, hsa-miR-130b-5p, hsa-miR-1321, hsa-miR-1322, hsa-miR-147b-3p, hsa-miR-149-3p, hsa-miR-151a-3p, hsa-miR-151a-5p, hsa-miR-151b, hsa-miR-155-5p, hsa-miR-15a-5p, hsa-miR-15b-5p, hsa-miR-16-5p, hsa-miR-17-5p,
hsa-miR-1827, hsa-miR-183-5p, hsa-miR-186-5p, hsa-miR-188-3p, hsa-miR-188-5p, hsa-miR-1910-3p, hsa-miR-1912-3p, hsa-miR-1914-3p, hsa-miR-1914-5p, hsa-miR-193a-3p, hsa-miR-193b-3p, hsa-miR-195-5p, hsa-miR-197-3p, hsa-miR-1976, hsa-miR-200a-5p, hsa-miR-200b-5p, hsa-miR-205-5p, hsa-miR-208a-5p, hsa-miR-208b-5p, hsa-miR-21-5p, hsa-miR-210-3p, hsa-miR-2117, hsa-miR-214-3p, hsa-miR-216a-5p, hsa-miR-216b-5p,
hsa-miR-222-3p, hsa-miR-2278, hsa-miR-2355-5p, hsa-miR-23a-3p, hsa-miR-23b-3p, hsa-miR-23c, hsa-miR-2467-3p, hsa-miR-25-5p, hsa-miR-26b-5p, hsa-miR-27b-3p, hsa-miR-28-5p, hsa-miR-29b-3p, hsa-miR-3064-5p, hsa-miR-30a-5p, hsa-miR-30b-5p, hsa-miR-30c-5p, hsa-miR-30d-5p, hsa-miR-30e-5p, hsa-miR-31-3p, hsa-miR-3120-3p, hsa-miR-3121-5p, hsa-miR-3125, hsa-miR-3127-3p, hsa-miR-3130-5p, hsa-miR-3138,
hsa-miR-3141, hsa-miR-3150b-3p, hsa-miR-3154, hsa-miR-3156-3p, hsa-miR-3159, hsa-miR-3183, hsa-miR-3188, hsa-miR-3192-5p, hsa-miR-320a-3p, hsa-miR-324-3p, hsa-miR-324-5p, hsa-miR-331-3p, hsa-miR-335-5p, hsa-miR-337-5p, hsa-miR-338-3p, hsa-miR-339-5p, hsa-miR-342-3p, hsa-miR-345-3p, hsa-miR-34a-5p, hsa-miR-361-5p, hsa-miR-3612, hsa-miR-3619-5p, hsa-miR-3657, hsa-miR-365a-3p, hsa-miR-365b-3p,
hsa-miR-3664-3p, hsa-miR-3667-3p, hsa-miR-3675-3p, hsa-miR-3679-3p, hsa-miR-369-3p, hsa-miR-3691-3p, hsa-miR-374a-5p, hsa-miR-374b-5p, hsa-miR-377-5p, hsa-miR-382-3p, hsa-miR-383-3p, hsa-miR-384, hsa-miR-3916, hsa-miR-3929, hsa-miR-423-3p, hsa-miR-424-5p, hsa-miR-425-3p, hsa-miR-425-5p, hsa-miR-4255, hsa-miR-4269, hsa-miR-4273, hsa-miR-4279, hsa-miR-4289, hsa-miR-4290, hsa-miR-4297,
hsa-miR-4323, hsa-miR-4326, hsa-miR-4426, hsa-miR-4433a-3p, hsa-miR-4433b-3p, hsa-miR-4434, hsa-miR-4443, hsa-miR-4468, hsa-miR-4477b, hsa-miR-4478, hsa-miR-4482-5p, hsa-miR-4483, hsa-miR-4488, hsa-miR-4496, hsa-miR-449b-3p, hsa-miR-4503, hsa-miR-4510, hsa-miR-4514, hsa-miR-4516, hsa-miR-4517, hsa-miR-4518, hsa-miR-4521, hsa-miR-4524a-5p, hsa-miR-4524b-3p, hsa-miR-4524b-5p,
hsa-miR-4530, hsa-miR-455-3p, hsa-miR-4647, hsa-miR-4649-3p, hsa-miR-4651, hsa-miR-4659a-3p, hsa-miR-4659b-3p, hsa-miR-4662b, hsa-miR-4669, hsa-miR-4672, hsa-miR-4684-5p, hsa-miR-4690-3p, hsa-miR-4692, hsa-miR-4697-5p, hsa-miR-4709-5p, hsa-miR-4711-3p, hsa-miR-4712-3p, hsa-miR-4712-5p, hsa-miR-4722-3p, hsa-miR-4722-5p, hsa-miR-4723-3p, hsa-miR-4728-5p, hsa-miR-4735-5p, hsa-miR-4738-3p, hsa-miR-4739,
hsa-miR-4742-5p, hsa-miR-4752, hsa-miR-4753-3p, hsa-miR-4756-5p, hsa-miR-4768-3p, hsa-miR-4775, hsa-miR-4779, hsa-miR-4780, hsa-miR-4784, hsa-miR-4789-3p, hsa-miR-4800-5p, hsa-miR-484, hsa-miR-497-5p, hsa-miR-500a-5p, hsa-miR-501-5p, hsa-miR-503-3p, hsa-miR-503-5p, hsa-miR-511-5p, hsa-miR-5190, hsa-miR-5194, hsa-miR-520g-5p, hsa-miR-532-5p, hsa-miR-541-5p, hsa-miR-548ag, hsa-miR-548ai,
hsa-miR-548ba, hsa-miR-552-5p, hsa-miR-556-5p, hsa-miR-5571-3p, hsa-miR-5571-5p, hsa-miR-5580-3p, hsa-miR-5580-5p, hsa-miR-5581-5p, hsa-miR-5582-3p, hsa-miR-5582-5p, hsa-miR-5583-3p, hsa-miR-5586-5p, hsa-miR-5680, hsa-miR-5685, hsa-miR-5692b, hsa-miR-5692c, hsa-miR-570-5p, hsa-miR-5703, hsa-miR-581, hsa-miR-587, hsa-miR-590-3p, hsa-miR-592, hsa-miR-604, hsa-miR-6069, hsa-miR-608,
hsa-miR-6083, hsa-miR-6086, hsa-miR-610, hsa-miR-6127, hsa-miR-6129, hsa-miR-6130, hsa-miR-6133, hsa-miR-615-3p, hsa-miR-6165, hsa-miR-623, hsa-miR-627-3p, hsa-miR-642a-3p, hsa-miR-642b-3p, hsa-miR-646, hsa-miR-647, hsa-miR-6499-3p, hsa-miR-650, hsa-miR-6500-3p, hsa-miR-6504-5p, hsa-miR-651-3p, hsa-miR-6511a-5p, hsa-miR-6513-3p, hsa-miR-6515-5p, hsa-miR-6516-5p, hsa-miR-658,
hsa-miR-660-3p, hsa-miR-661, hsa-miR-665, hsa-miR-6715b-5p, hsa-miR-6727-3p, hsa-miR-6731-5p, hsa-miR-6734-3p, hsa-miR-6738-5p, hsa-miR-6747-3p, hsa-miR-6756-3p, hsa-miR-6758-3p, hsa-miR-6760-5p, hsa-miR-6762-3p, hsa-miR-6768-5p, hsa-miR-6769b-3p, hsa-miR-6770-5p, hsa-miR-6771-3p, hsa-miR-6780a-3p, hsa-miR-6780b-3p, hsa-miR-6782-5p, hsa-miR-6785-5p, hsa-miR-6791-3p, hsa-miR-6792-5p, hsa-miR-6793-3p, hsa-miR-6801-3p,
hsa-miR-6807-5p, hsa-miR-6808-5p, hsa-miR-6810-3p, hsa-miR-6829-3p, hsa-miR-6830-3p, hsa-miR-6832-3p, hsa-miR-6833-5p, hsa-miR-6838-5p, hsa-miR-6841-3p, hsa-miR-6846-5p, hsa-miR-6847-5p, hsa-miR-6848-5p, hsa-miR-6858-3p, hsa-miR-6859-5p, hsa-miR-6866-3p, hsa-miR-6866-5p, hsa-miR-6873-5p, hsa-miR-6875-3p, hsa-miR-6881-3p, hsa-miR-6882-3p, hsa-miR-6883-5p, hsa-miR-6884-3p, hsa-miR-6887-3p, hsa-miR-6893-5p, hsa-miR-6894-5p,
hsa-miR-7-5p, hsa-miR-7154-3p, hsa-miR-7156-5p, hsa-miR-7160-5p, hsa-miR-7161-3p, hsa-miR-7515, hsa-miR-760, hsa-miR-761, hsa-miR-765, hsa-miR-766-5p, hsa-miR-770-5p, hsa-miR-7702, hsa-miR-7847-3p, hsa-miR-7975, hsa-miR-7977, hsa-miR-8055, hsa-miR-8078, hsa-miR-8084, hsa-miR-8085, hsa-miR-8485, hsa-miR-877-3p, hsa-miR-891a-3p, hsa-miR-9-3p, hsa-miR-9-5p, hsa-miR-922,
hsa-miR-92a-3p, hsa-miR-92b-3p, hsa-miR-92b-5p, hsa-miR-93-3p, hsa-miR-940
